# FMN biosynthetic process (GO:0009398)

Organism: Homo sapiens
Source: miEAA, GO Annotations indirect mature

microRNAs (64):
hsa-miR-103a-3p, hsa-miR-106a-5p, hsa-miR-106b-5p, hsa-miR-1179, hsa-miR-1234-3p, hsa-miR-1289, hsa-miR-1324, hsa-miR-150-5p, hsa-miR-15a-5p, hsa-miR-15b-5p, hsa-miR-16-5p, hsa-miR-17-5p, hsa-miR-186-3p, hsa-miR-186-5p, hsa-miR-195-5p, hsa-miR-20a-5p, hsa-miR-20b-5p, hsa-miR-302a-3p, hsa-miR-302b-3p, hsa-miR-302c-3p, hsa-miR-302d-3p, hsa-miR-302e, hsa-miR-3198, hsa-miR-3663-5p, hsa-miR-372-3p,
hsa-miR-373-3p, hsa-miR-374b-3p, hsa-miR-3976, hsa-miR-424-5p, hsa-miR-4294, hsa-miR-4309, hsa-miR-4423-5p, hsa-miR-4524a-5p, hsa-miR-4524b-5p, hsa-miR-4534, hsa-miR-4731-5p, hsa-miR-4781-3p, hsa-miR-495-3p, hsa-miR-497-5p, hsa-miR-503-5p, hsa-miR-5089-5p, hsa-miR-519d-3p, hsa-miR-520a-3p, hsa-miR-520b-3p, hsa-miR-520c-3p, hsa-miR-520d-3p, hsa-miR-520e-3p, hsa-miR-520g-3p, hsa-miR-520h, hsa-miR-526b-3p,
hsa-miR-5589-5p, hsa-miR-5688, hsa-miR-6131, hsa-miR-619-5p, hsa-miR-646, hsa-miR-6501-5p, hsa-miR-6506-5p, hsa-miR-6514-5p, hsa-miR-6778-3p, hsa-miR-6838-5p, hsa-miR-7107-5p, hsa-miR-744-3p, hsa-miR-8082, hsa-miR-93-5p
